# heme catabolic process

Organism: Mus musculus
Source: Gene Ontology annotations
Aspect: biological process
Evidence codes: IBA biological aspect of ancestor; IEA electronic annotation; IGI genetic interaction; IMP mutant phenotype; ISO sequence orthology; ISS sequence or structural similarity

The chemical reactions and pathways resulting in the breakdown of heme, any compound of iron complexed in a porphyrin (tetrapyrrole) ring.

Genes annotated directly (6):
- Blvra (biliverdin reductase A): acts upstream of or within, ISO PMID:12079357 | involved in, IMP PMID:29195835; IEA; ISO
- Abcc2 (ATP-binding cassette, sub-family C member 2): involved in, IMP PMID:16421286; IEA; ISO
- Ugt1a1 (UDP glucuronosyltransferase 1 family, polypeptide A1): involved in, IMP PMID:33961837; IEA; ISO
- Blvrb (biliverdin reductase B): involved in, ISS; IEA; ISO
- Hmox2 (heme oxygenase 2): involved in, IBA
- Hmox1 (heme oxygenase 1): acts upstream of or within, IGI with Slc48a1 (part of heme metabolic process) PMID:31571584 | involved in, IMP PMID:31571584; IMP PMID:9380735; IBA; ISO; 1 more

Identifier: GO:0042167
Synonyms: haem catabolic process; haem catabolism; heme breakdown; heme catabolism; heme degradation
Parent terms: is a porphyrin-containing compound catabolic process; is a heme metabolic process; is a pigment catabolic process
